# Abnormal Dendritic Cell Antigen Presentation MP:0002455

Organism: Mus musculus
Source: Enrichr library MGI Mammalian Phenotype Level 4 2024
Set type: genes associated with a phenotype
Resource: http://www.informatics.jax.org/

Genes (36):
- Batf3 (basic leucine zipper transcription factor, ATF-like 3)
- Cd1d1 (CD1d1 antigen)
- Cd68 (CD68 antigen)
- Cd74 (CD74 antigen (invariant polypeptide of major histocompatibility complex, class II antigen-associated))
- Clec1a (C-type lectin domain family 1, member a)
- Ctse (cathepsin E)
- Fcer1g (Fc receptor, IgE, high affinity I, gamma polypeptide)
- FCGR1A
- Fcgr2b (Fc receptor, IgG, low affinity IIb)
- Flt3 (FMS-like tyrosine kinase 3)
- Flt3l (FMS-like tyrosine kinase 3 ligand)
- HLA-DQB1
- Hsp90aa1 (heat shock protein 90, alpha (cytosolic), class A member 1)
- Ifih1 (interferon induced with helicase C domain 1)
- Ifng (interferon gamma)
- Il13 (interleukin 13)
- Il4 (interleukin 4)
- Il6st (interleukin 6 signal transducer)
- Lilrb4a (leukocyte immunoglobulin-like receptor, subfamily B, member 4A)
- Map3k14 (mitogen-activated protein kinase kinase kinase 14)
- Map3k8 (mitogen-activated protein kinase kinase kinase 8)
- Map4k1 (mitogen-activated protein kinase kinase kinase kinase 1)
- Marchf1 (membrane associated ring-CH-type finger 1)
- Pdcd1lg2 (programmed cell death 1 ligand 2)
- Psmb8 (proteasome (prosome, macropain) subunit, beta type 8 (large multifunctional peptidase 7))
- Rab43 (RAB43, member RAS oncogene family)
- Sema4a (sema domain, immunoglobulin domain (Ig), transmembrane domain (TM) and short cytoplasmic domain, (semaphorin) 4A)
- Serpinb9 (serine (or cysteine) peptidase inhibitor, clade B, member 9)
- Skap2 (src family associated phosphoprotein 2)
- Syk (spleen tyrosine kinase)
- Tap1 (transporter 1, ATP-binding cassette, sub-family B (MDR/TAP))
- Tapbp (TAP binding protein)
- Tnfrsf11b (tumor necrosis factor receptor superfamily, member 11b (osteoprotegerin))
- Tnfsf4 (tumor necrosis factor (ligand) superfamily, member 4)
- Unc93b1 (unc-93 homolog B1, TLR signaling regulator)
- Was (Wiskott-Aldrich syndrome)
